Gene list: TG(22:1(13Z)/20:5(5Z,8Z,11Z,14Z,17Z)/o-18:0)
Species: Homo sapiens
Database: Harmonizome dataset HMDB Metabolites of Enzymes
Link: http://www.hmdb.ca/metabolites/HMDB51866
Set type: metabolite
Association: protein-metabolite associations by manual literature curation
Measurement: association by literature curation

Genes (34):
APOA5, P4HB, APOB, APOA1, MTTP, LPL, MOGAT2, CD36, CPT1A, APOE, LIPE, PNPLA3, LIPA, PNPLA4, LIPG, DGAT2, MGLL, APOA4, MOGAT1, CEL, PLB1, CPT2, SLC27A1, APOC3, DGAT1,
MOGAT3, PNLIPRP2, PNLIP, LIPC, CES1, LIPF, PNLIPRP1, CETP, CPT1B
